Organism: Homo sapiens
Source: Alliance of Genome Resources disease annotations
Evidence codes: IEP expression pattern

Associated genes (1):
- HIF1A (hypoxia inducible factor 1 subunit alpha): marker, IEP PMID:18431543

Disease: olfactory neuroblastoma
A malignant olfactory neuroblastoma arising from the olfactory epithelium of the superior nasal cavity and cribriform plate. It is uncommon (3% of nasal tumors) and rarely is associated with the production of excess hormones (e.g., SIADH, Cushing Syndrome). It has a high propensity for multiple local recurrences and bony metastases. (From Holland et al., Cancer Medicine, 3rd ed, p1245; J Laryngol Otol 1998 Jul;112(7):628-33)
Identifier: DOID:369
Synonyms: Aesthesioneuroblastoma; aesthesioneuroblastomas; asthesioneuroblastoma; Esthesioneuroblastoma; Esthesioneuroblastomas; esthesioneuroepithelioma
Parent terms: is a olfactory nerve disease; is a malignant olfactory nerve neoplasm; is a neuroblastoma
